abnormality of the preputium
Homo sapiens, Harmonizome dataset HPO Gene-Disease Associations

Link: http://compbio.charite.de/hpoweb/showterm?id=HP:0100587
Set type: phenotype
Association: gene-phenotype associations by mapping disease genes to disease phenotypes
Measurement: association by data aggregation

Genes (21):
BRCA2 BRIP1 DKC1 DSP ERCC4 FANCA FANCB FANCC FANCD2 FANCE FANCF FANCG FANCI FANCL FANCM FERMT1 HLA-B PALB2 PQBP1 RAD51C SLX4
